# retromer, tubulation complex

Organism: Aspergillus nidulans FGSC A4
Source: Gene Ontology annotations
Aspect: cellular component
Evidence codes: IBA biological aspect of ancestor; IEA electronic annotation

The dimeric subcomplex of the retromer, believed to be peripherally associated with the membrane. This dimeric complex is responsible for remodeling endosomal membranes to form a tube-structure to which cargo molecules are selected for recycling. The budding yeast complex comprises Vps5p and Vps17p, and may contain multiple copies of a Vps5p/Vps17p dimer. The mammalian complex contains SNX1 or SNX2 dimerized with SNX5 or SNX6.

Genes annotated directly (2):
- ANIA_02224 (retromer subunit VPS17): part of, IBA; IEA
- ANIA_03594 (sorting nexin 1): part of, IBA

Identifier: GO:0030905
Synonyms: heterodimeric membrane-deforming retromer subcomplex; retromer complex, outer shell; SNX-BAR dimer
Parent terms: is a membrane protein complex; part of retromer complex
